Organism: Homo sapiens
Source: DisGeNET, all sources
Class: Congenital Abnormality

Score 0.1 to 0.3 (18):
FGD1 GJA1 HOXA13 MEIS2 MASP1 RAC1 RAP1A RAP1B TRPS1 KDM6A KMT2D SMC3 CUL7 ZMYND11 PUF60 OBSL1 HDAC8 TBC1D24

Disease: Short 5th finger
UMLS: C1842878
